Set: Free sialic acid storage disease, infantile form ORPHA:309324
Species: Homo sapiens
Database: Enrichr library Orphanet Augmented 2021
Set type: genes associated with a disease
Resource: http://www.orphadata.org/

Genes (101):
- ACO1 (aconitase 1)
- ACTR10 (actin related protein 10)
- ACVR1 (activin A receptor type 1)
- ADAM9 (ADAM metallopeptidase domain 9)
- ANO10 (anoctamin 10)
- ANXA4 (annexin A4)
- ANXA5 (annexin A5)
- ARF4 (ARF GTPase 4)
- ARFGAP3 (ARF GTPase activating protein 3)
- ARFIP1 (ARF interacting protein 1)
- ARHGAP18 (Rho GTPase activating protein 18)
- ASAH1 (N-acylsphingosine amidohydrolase 1)
- ATP6AP2 (ATPase H+ transporting accessory protein 2)
- ATP6V0E1 (ATPase H+ transporting V0 subunit e1)
- ATP6V1D (ATPase H+ transporting V1 subunit D)
- C14orf119 (chromosome 14 open reading frame 119)
- C1GALT1C1 (C1GALT1 specific chaperone 1)
- CAPZA2 (capping actin protein of muscle Z-line subunit alpha 2)
- CCPG1 (cell cycle progression 1)
- CD164 (CD164 molecule)
- CD59 (CD59 molecule (CD59 blood group))
- CD63 (CD63 molecule)
- CDC50A (cell division cycle 50 P4-ATPase accessory subunit A)
- COQ10B (coenzyme Q10B)
- CTBS (chitobiase)
- CTSB (cathepsin B)
- DNAJC3 (DnaJ heat shock protein family (Hsp40) member C3)
- DRAM1 (DNA damage regulated autophagy modulator 1)
- ERLEC1 (endoplasmic reticulum lectin 1)
- ERP44 (endoplasmic reticulum protein 44)
- FAM114A1 (family with sequence similarity 114 member A1)
- FNDC3B (fibronectin type III domain containing 3B)
- FUCA1 (alpha-L-fucosidase 1)
- FUCA2 (alpha-L-fucosidase 2)
- GINM1 (glycosylated integral membrane protein 1)
- GLB1 (galactosidase beta 1)
- GLMP (glycosylated lysosomal membrane protein)
- GNS (glucosamine (N-acetyl)-6-sulfatase)
- HEATR5A (HEAT repeat containing 5A)
- HEXA (hexosaminidase subunit alpha)
- HEXB (hexosaminidase subunit beta)
- HFE (homeostatic iron regulator)
- HMGCL (3-hydroxy-3-methylglutaryl-CoA lyase)
- ITFG1 (integrin alpha FG-GAP repeat containing 1)
- JKAMP (JNK1/MAPK8 associated membrane protein)
- KDELR2 (KDEL endoplasmic reticulum protein retention receptor 2)
- LACC1 (laccase domain multifunctional purine nucleosidase 1)
- LACTB (lactamase beta)
- LAMP2 (lysosome associated membrane protein 2)
- LAPTM4A (lysosomal protein transmembrane 4 alpha)
- LEPROT (leptin receptor overlapping transcript)
- LIPA (lipase A, lysosomal acid type)
- LMBRD1 (LMBR1 domain containing 1)
- MAGT1 (magnesium transporter 1)
- MFSD1 (major facilitator superfamily domain containing 1)
- MGST3 (microsomal glutathione S-transferase 3)
- NEU1 (neuraminidase 1)
- NPC2 (NPC intracellular cholesterol transporter 2)
- OSTM1 (osteoclastogenesis associated transmembrane protein 1)
- PAPSS2 (3'-phosphoadenosine 5'-phosphosulfate synthase 2)
- PGM3 (phosphoglucomutase 3)
- RAB18 (RAB18, member RAS oncogene family)
- RAB1A (RAB1A, member RAS oncogene family)
- RAB2A (RAB2A, member RAS oncogene family)
- REEP3 (receptor accessory protein 3)
- RNASE4 (ribonuclease A family member 4)
- RNF14 (ring finger protein 14)
- RRAGC (Ras related GTP binding C)
- SCP2 (sterol carrier protein 2)
- SEC24D (SEC24 homolog D, COPII component)
- SEL1L (SEL1L adaptor subunit of SYVN1 ubiquitin ligase)
- SERINC3 (serine incorporator 3)
- SLC17A5 (solute carrier family 17 member 5)
- SLC30A5 (solute carrier family 30 member 5)
- SLC30A7 (solute carrier family 30 member 7)
- SLC31A1 (solute carrier family 31 member 1)
- SLC33A1 (solute carrier family 33 member 1)
- SLC35B3 (solute carrier family 35 member B3)
- SLC35F5 (solute carrier family 35 member F5)
- SLC41A2 (solute carrier family 41 member 2)
- SLC9D1 (solute carrier family 9 member D1)
- SNX14 (sorting nexin 14)
- SPPL2A (signal peptide peptidase like 2A)
- STAM2 (signal transducing adaptor molecule 2)
- STX12 (syntaxin 12)
- SUMF1 (sulfatase modifying factor 1)
- TM2D2 (TM2 domain containing 2)
- TM9SF2 (transmembrane 9 superfamily member 2)
- TMBIM1 (transmembrane BAX inhibitor motif containing 1)
- TMED5 (transmembrane p24 trafficking protein 5)
- TMED7 (transmembrane p24 trafficking protein 7)
- TMEM59 (transmembrane protein 59)
- TMEM87B (transmembrane protein 87B)
- TMEM9B (TMEM9 domain family member B)
- TPMT (thiopurine S-methyltransferase)
- TRAM1 (translocation associated membrane protein 1)
- TVP23B (trans-golgi network vesicle protein 23 homolog B)
- UEVLD (UEV and lactate/malate dehyrogenase domains)
- VAMP3 (vesicle associated membrane protein 3)
- YIPF5 (Yip1 domain family member 5)
- ZMPSTE24 (zinc metallopeptidase STE24)
